Organism: Candida albicans SC5314
Source: Gene Ontology annotations
Aspect: biological process
Evidence codes: IBA biological aspect of ancestor

Genes annotated directly (1):
- MIH1 (putative tyrosine protein phosphatase): involved in, IBA

GO term: positive regulation of G2/MI transition of meiotic cell cycle
Any signaling pathway that activates or increases the activity of a cell cycle cyclin-dependent protein kinase to modulate the switch from G2 phase to MI phase of the meiotic cell cycle.
Identifier: GO:0110032
Parent terms: is a regulation of G2/MI transition of meiotic cell cycle; is a positive regulation of meiotic cell cycle phase transition; is a positive regulation of cell cycle G2/M phase transition
Regulates: positively regulates G2/MI transition of meiotic cell cycle
